Organism: Homo sapiens
Source: Harmonizome dataset GeneRIF Biological Term Annotations
Set type: biological term
Association: gene-biological term associations from literature-supported statements describing functions of genes
Measurement: association by literature curation

Genes (455):
ABAT, ABCA1, ABCA4, ABCB1, ACE, ACP1, ADAM17, ADIPOQ, ADIPOR1, ADIPOR2, ADRB1, AFP, AGER, AGTR1, AHR, AHSG, AICDA, AKR1C3, ALAD, ALOX5, AMY1A, ANGPT2, ANKK1, ANO5, ANXA1,
ANXA2, AP1S3, APC, APH1A, APLN, APOA1, APOA2, APOBEC3G, APOE, APP, AQP2, AQP3, ARRB2, ATP2B4, ATR, BAK1, BCL2, BCL2L1, BDNF, BEST1, BID, BMI1, BMP7, BMX, BPTF,
BRAF, C1QTNF3, C2, C3, CACNA1A, CACNA1E, CACNA2D2, CALCA, CALR, CASP3, CASR, CAV1, CCL22, CCN4, CCND1, CCND2, CCND3, CCNE1, CCR1, CCR5, CD163, CD40, CD40LG, CD82, CDH2,
CDKN1A, CDKN1B, CDKN2A, CES1P1, CETP, CFH, CFHR5, CFTR, CHD8, CHRM1, CHRNA7, CIDEC, CLTA, COL2A1, COMP, CPB2, CRH, CRP, CRYGD, CS, CSTB, CTCF, CTSB, CX3CL1, CXCL10,
CXCL11, CXCL8, CXCR1, CXCR3, CYP1A2, CYP24A1, CYP2C19, CYP2D6, CYP2E1, CYP3A5, DAGLA, DAZL, DCTN1, DDC, DHODH, DNAJC6, DPYSL5, DSG2, EGF, EGFR, ELN, ERBB2, ERBB3, ERBB4, ESR1,
F10, F2RL1, F8, FANCA, FASLG, FBLIM1, FBN2, FCER2, FCGR2A, FCHO1, FCRL3, FERMT1, FERMT2, FGF2, FH, FKBP1A, FLG, FMR1, FOXO3, FOXP1, FOXP2, FTO, FUT4, G6PD, GABRA6,
GAD1, GAD2, GALC, GAPDH, GATA2, GATA3, GBA1, GC, GFAP, GHRL, GJA1, GLA, GLI2, GPR55, GPR87, GPX1, GRB2, GRK2, GRN, GSTM1, GUCY1A2, GZMB, H2AX, HBB, HFE,
HIF1A, HK2, HLA-DRB1, HLA-DRB4, HPSE, HSD11B1, HSD17B10, HSPA1A, HSPB1, HSPD1, HTR2A, HYOU1, IFI30, IFNA1, IFNB1, IFNG, IFNL1, IFNL3, IGF1, IGFBP1, IGFBP3, IGFBP5, IGFBP7, IL10, IL12B,
IL13, IL17A, IL18, IL1RN, IL23A, IL2RA, IL2RB, IL4, IL6, INSR, ITGA5, ITGB1, JAK2, KCNJ10, KCNJ11, KCNJ2, KCNJ5, KCNJ8, KCNN2, KCNQ1, KCNT1, KIF21A, KIT, KITLG, KL,
KLF4, KLF6, KRT19, LAMA5, LCT, LDLR, LEF1, LEP, LEPR, LGALS1, LGMN, LILRB4, LIPC, LIPE, LMNA, LPA, LPIN1, LRRK2, LTB4R, LTBP1, LYVE1, MAD2L2, MAGEA1, MAP1LC3A, MAPK14,
MAPT, MATN3, MCL1, MDM2, MELTF, MET, MFN1, MGST1, MIER3, MIF, MIR210, MIR499A, MKI67, MLH1, MMP10, MMP13, MMP2, MMP26, MMP7, MMP9, MPL, MTDH, MTHFR, MTOR, MUC1,
MYBPC3, MYC, MYH9, MYLIP, NBN, NEUROG3, NF2, NFE2L2, NNMT, NOS1, NOS2, NPPB, NQO1, NR0B1, NR0B2, NR1I2, NRAS, NTRK1, OGG1, OPA3, PAX9, PCNA, PCSK2, PCSK9, PDCD1,
PDGFRB, PECAM1, PFN1, PGP, PGR, PIK3CG, PIKFYVE, PLA2G3, PLCB1, PLD1, PLD2, PLIN1, PLIN2, PLPP3, PLXNB1, PML, PNPLA2, POLG2, PON1, PON2, PPARG, PPIA, PPP1R1B, PRDX6, PRKAA2,
PRKACG, PRKAG2, PRKN, PRNP, PROC, PROS1, PRPF8, PRPH2, PRSS1, PSEN1, PTGER4, PTGS2, PTMA, PYCARD, RAB14, RAB30, RAB43, RALBP1, RB1, RBP4, REG1A, REG1B, REG3A, REG4, RETN,
RHOA, RIPOR2, RMRP, RPL11, RPS19, RPS24, RUNX1, RUVBL2, RYBP, RYR2, SCAMP1, SCG2, SCN4A, SCN5A, SCTR, SEMA3A, SEMA3F, SERPINA3, SERPINC1, SF3B1, SHBG, SHOX2, SIRT1, SLC16A2, SLC20A1,
SLC25A13, SLC2A1, SLC2A3, SLC2A5, SLC6A4, SMAD7, SMARCB1, SMPD1, SNCA, SNX12, SOCS3, SOD1, SOST, SOX9, SP1, SPHK1, SPINK1, SPP1, SRC, SRD5A2, STAT3, STK11, SV2A, SV2B, TBX5,
TCEAL1, TCF7L2, TDP1, TERT, TFPI, TFPI2, TFRC, TGFB1, TGFBR1, TGFBR2, TGM2, THAP1, TIMM10, TIMM8A, TIMP1, TIMP2, TJP1, TLE5, TLR2, TLR3, TLR9, TNF, TNFRSF10B, TNFRSF1A, TNFRSF1B,
TNFRSF4, TNXB, TOM1, TOM1L1, TP53, TPM2, TRPM2, TRPM8, TRPV1, TRPV4, TSPYL2, TTN, TWIST1, TYK2, UGCG, UMOD, UNG, VCAM1, VDR, VEGFA, VHL, VIP, VLDLR, VWF, WNT10A,
XRCC5, YAP1, YARS2, ZFP36L1, ZFYVE16

Set: marked
